Organism: Homo sapiens
Source: Enrichr library Rummagene kinases
Set type: gene sets mined from supplementary tables of open-access papers
Resource: https://rummagene.com/

Genes (59):
- ABCA1 (ATP binding cassette subfamily A member 1)
- AK5 (adenylate kinase 5)
- APC (APC regulator of Wnt signaling pathway)
- ATOX1 (antioxidant 1 copper chaperone)
- ATP6V0E1 (ATPase H+ transporting V0 subunit e1)
- ATP6V1G1 (ATPase H+ transporting V1 subunit G1)
- BRINP1 (BMP/retinoic acid inducible neural specific 1)
- CSNK1A1 (casein kinase 1 alpha 1)
- CTNNA2 (catenin alpha 2)
- CXCR4 (C-X-C motif chemokine receptor 4)
- DDX18 (DEAD-box helicase 18)
- DGUOK (deoxyguanosine kinase)
- DHCR24 (24-dehydrocholesterol reductase)
- DLC1 (DLC1 Rho GTPase activating protein)
- DMXL1 (Dmx like 1)
- DYNC1H1 (dynein cytoplasmic 1 heavy chain 1)
- DYSF (dysferlin)
- ERBB4 (erb-b2 receptor tyrosine kinase 4)
- FBXO38 (F-box protein 38)
- GCC2 (GRIP and coiled-coil domain containing 2)
- GNPDA1 (glucosamine-6-phosphate deaminase 1)
- GRIA1 (glutamate ionotropic receptor AMPA type subunit 1)
- HSD17B4 (hydroxysteroid 17-beta dehydrogenase 4)
- HSP90AA1 (heat shock protein 90 alpha family class A member 1)
- HSP90AA4P (heat shock protein 90 alpha family class A member 4, pseudogene)
- HSPA5 (heat shock protein family A (Hsp70) member 5)
- INPP1 (inositol polyphosphate-1-phosphatase)
- JAKMIP2 (janus kinase and microtubule interacting protein 2)
- KCMF1 (potassium channel modulatory factor 1)
- LPAR1 (lysophosphatidic acid receptor 1)
- MAN2A1 (mannosidase alpha class 2A member 1)
- MAP4K4 (mitogen-activated protein kinase kinase kinase kinase 4)
- MAT2A (methionine adenosyltransferase 2A)
- MAT2B (methionine adenosyltransferase 2 non-catalytic beta subunit)
- MGAT5 (alpha-1,6-mannosylglycoprotein 6-beta-N-acetylglucosaminyltransferase)
- MOAP1 (modulator of apoptosis 1)
- MSRA (methionine sulfoxide reductase A)
- NCKAP1 (NCK associated protein 1)
- PAX8 (paired box 8)
- PBX3 (PBX homeobox 3)
- PIGK (phosphatidylinositol glycan anchor biosynthesis class K)
- PJA2 (praja ring finger ubiquitin ligase 2)
- PPP2R5C (protein phosphatase 2 regulatory subunit B'gamma)
- PSD3 (pleckstrin and Sec7 domain containing 3)
- PURA (purine rich element binding protein A)
- RAD23B (RAD23 nucleotide excision repair protein B)
- RALB (RAS like proto-oncogene B)
- RPS6KA5 (ribosomal protein S6 kinase A5)
- SERBP1 (SERPINE1 mRNA binding protein 1)
- SLIT3 (slit guidance ligand 3)
- SPAG16 (sperm associated antigen 16)
- SPARC (secreted protein acidic and cysteine rich)
- ST3GAL5 (ST3 beta-galactoside alpha-2,3-sialyltransferase 5)
- TAF7 (TATA-box binding protein associated factor 7)
- TCERG1 (transcription elongation regulator 1)
- TRAK2 (trafficking kinesin protein 2)
- TUSC3 (tumor suppressor candidate 3)
- WIPF1 (WAS/WASL interacting protein family member 1)
- YTHDC2 (YTH N6-methyladenosine RNA binding protein C2)

Gene list: PMC4028079-12864 2013 7037 MOESM8 ESM.xlsx-Final overlap-GWL-GWE-GWAS MASTL
Study: PMC4028079
